PMC2813875-pone.0008990.s004.xls-Genes Down Blood-Gene Name
Homo sapiens, Enrichr library Rummagene signatures

Study: PMC2813875
Set type: gene sets mined from supplementary tables of open-access papers
Resource: https://rummagene.com/

Labelled down (1945):
SNAP25, AMY1B, SYTL4, GAS2L3, GMPS, CYP2A6, CFHR3, CD9, MRPL37, TSPYL2, TIMM10, ZFR, BOD1, PSMD14, JAGN1, SLC30A9, NEDD4, BIVM, METTL5, BPHL, GMFB, RBX1, LRP2, MAP4K3, COX7A2L,
PREX2, CTH, CAPZA2, DESI1, TLCD3A, BMI1, PES1, TMED2, DNM1, BSCL2, PIK3C2A, SAT2, H4C3, EIF5B, UBL5, DARS1, KMT5A, USP11, TCEAL9, OCRL, HSPG2, RTCB, ICA1L, MYCT1, CALU,
MTIF2, PEX2, TXNL1, EEF1B2, PRNP, PDK2, TNNT3, MRPL40, NDUFS5, PTP4A2, SLAIN2, DNAI4, GRB10, LOX, LGALS1, IFT88, PCBD1, MYLK2, HSD11B2, DYNLRB1, MRPL33, ZNF462, AFG3L2, ATL1, IMMT,
NDUFAF4, POLR2C, DDX1, HSPA4, MLLT10, DYNC2I1, UQCRFS1P1, HSD17B10, GSKIP, ADSL, ERH, GTF3A, ARV1, CSRP1, BCAP29, POLR2H, DNAJC27, DNPEP, HADH, CYP2C18, BTBD1, COPS8, ATP5MC1, HYAL1, SOSTDC1,
SNRPGP15, MYL6, CSNK2A1, PHGDH, NPR3, LANCL2, SPRYD4, BAAT, FYTTD1, THRA, CCDC6, FNDC3A, SETSIP, SLC35F5, KTN1, PCOLCE2, EPRS1, HINT2, F2, DBNDD2, GP2, COX10, SETMAR, EIF3I, ZNF521,
ETS2, AIMP2, MSMO1, LRRC27, ABRAXAS1, DCUN1D1, ABAT, CPB1, POLD2, NAPG, MRPL15, DCLRE1A, DZIP3, NOC2L, PCSK1, MRPS12, SPIRE1, POLDIP2, MRPL57, CTNNA1, NUCB2, HECTD1, PFKM, PRDX4, PLOD1,
MYO5C, ESAM, FAM171B, RASAL2, SYT4, ATP6V1E1, RBBP8, SMAD1, HSFY2, APIP, CYP7B1, RAD50, DPAGT1, SNURF, TMX2, NENF, TAX1BP1, PALS1, SHROOM4, MICU3, IBTK, NOC3L, FAH, BRDT, RTL5,
NIPSNAP3B, AKR7L, LAPTM4B, IFT46, SPECC1L, ABCF2-H2BK1, EPM2A, TMEM126A, DCUN1D4, GNL2, ARHGAP35, CHCHD4, AKR1C2, SPINK1, ATP13A3, SNX33, YARS1, TIMMDC1, TCEAL1, AFMID, DDN, OLA1, CASQ1, LRP12, LGALS3BP,
NIPSNAP1, GUCY1A1, MRPS27, SMAD5, ARRDC4, PIP4K2C, DHX32, MRPS22, DNAJC11, SLC25A15, ASB8, LDHA, TMEM45A, PSMD8, MYH6, GBP3, ANKRD28, PALB2, SH3RF1, MORF4L2, GFM1, FANK1, HACD3, NEGR1, SMARCE1,
CMBL, KARS1, EIF5A2, H4C6, POLR2I, LNX2, AASS, MEST, CPN1, WARS2, SGIP1, EIF2AK4, SKIC3, GLCE, NAP1L2, MMP3, ATP6V1F, MIMS1, NIPSNAP3A, TXNDC9, PTP4A1, AK3, MTHFD1, PCDH9, AIF1L,
SAMM50, ARMCX3, ACOT2, CTSK, BCCIP, THRSP, GOLM1, CPB2, PLRG1, TMEM242, ATP1B3, UTP11, CNN3, RRAGD, CP, ACAD11, RBPMS, ACSS2, LYRM7, MRPS23, SERAC1, XPNPEP1, ZNF471, FGF1, NDUFAF7,
SERINC1, RAB18, ACBD3, TMED3, NR4A3, DNM1L, ZNF507, DLC1, CENPV, ECPAS, VDAC2, PLK1, AZI2, CEP57, TRIM37, ENTPD5, STMN2, ITGA9, FAT4, GTPBP8, RBMS2, SPA17, WDR83OS, LARP1B, GOLPH3L,
ALDH4A1, DNAJC21, DPH3, PNPO, FAM135A, IMP4, DHX29, PPP1R27, APOOL, CACNG1, PGAP1, NECTIN2, SLC43A1, OPA1, PRMT5, TPRKB, PFDN1, IDE, SC5D, LEPROT, MAGEH1, UQCRQ, DCAF4, H4C15, KIFAP3,
ALAS1, H4C2, ANGPT2, NUDT4, PSMB2, DNAJC12, TAT, EIF4H, TRPC1, UGT2B17, BTBD8, FAF2, DBT, CEP20, ARMC1, TOMM7, MTFR1L, TFB2M, GDAP1, COPS3, CACYBP, CLEC6A, NUP155, INTS14, SELENOI,
EMP1, ASB12, NDUFS1, STT3A, GLYAT, MINDY2, RPL24, EGF, CFAP263, PTMS, ZNF436, APPBP2, TCF12, RFC1, SPRY2, DNTTIP2, VPS37A, NF1, PPP1R14D, NOAZFP, ICMT, NDUFB4, ACBD5, NANS, CD59,
PSMD10, TRIM16L, ATRN, TDG, PRKAB2, DNAJC28, DHRS4L1, POMP, KLHL13, RPSA2, FEM1B, DLG4, ORC5, SPAG5, CLSTN1, TMEM184C, GNE, NDRG3, MT2A, ALAD, SOD1, MOB4, ATP5PF, MTRR, DECR2,
TCAIM, CACHD1, ZNF260, ARMCX2, H1-1, ZDHHC16, DOP1A, CD109, MYBPC2, GLO1, KLHL15, STARD5, NUDCD1, PCCB, BMPR1B, CDH2, ADAM22, H4C5, CWC15, THRB, MORN2, PCDH17, EIF3CL, NIPAL2, FAM3C,
GSTM1, H4C12, TRIM16, MTOR, ZNF473, MRS2, ZMYND12, AMOT, GGH, PER1, AREG, CEP41, SNAPIN, CAND2, POMT2, TSPAN31, TCP10L, MBIP, FZD6, BOD1L2, CBX5, TUFT1, TMEM183BP, GBP1, PRICKLE4,
EFNA1, SAR1A, LZIC, ATP6V1D, MAPK6, TANC1, NME5, VEZT, ENG, TATDN1, ITGB1BP2, CLDN7, KNSTRN, CYP51A1, ATP5PB, VTN, VBP1, ATP5ME, ROPN1B, USP47, FTO, GTF3C6, DDX21, CCT6B, SEC61B,
DHX9, COMMD3-BMI1, TTC33, STEAP3, PPIP5K1, HDHD3, LGI1, FBXO36, TJP2, ETFDH, DPYSL2, SCARB2, ZMPSTE24, MYPN, H2AC8, PDHX, OSCP1, BEND7, TPM2, NDUFB7, CA8, PIN4, SEMA3C, PDE4D, PEPD,
ESF1, COG6, RPN2, LRRC39, CDC5L, CLDN10, RABGAP1, PLCB4, ATG4A, GYS1, CEP83, PKD1L3, VWF, CCDC25, WT1, SCCPDH, VSNL1, FNBP1L, AADAC, PGA5, NME7, CARMIL1, ARFGEF2, ABCF3, SPTBN1,
FXYD3, CSTPP1, PSEN2, DAAM1, ZC3H14, KDM1A, CYP2C19, BCL7B, SLC1A4, IPO4, PDHA1, SLC52A3, DPH3P1, MMRN1, CTSF, SLC27A6, KNG1, PNPT1, DCTPP1, MRPS7, CD81, SETD3, UBQLN1, GIPC2, ATP6V0A1,
ATP5PO, HACD1, USP46, RAB29, RPF2, PPP5C, TTC23, POLR2K, TAF13, SERPIND1, SLC25A12, PARP6, CIAPIN1, KCNMB4, PTX3, SLC25A33, DNAH14, CYYR1, COMMD7, OBSL1, HSPA5, NDUFA7, SEC62, CFAP20, UQCRC2,
AARSD1, CEL, SCGB2A1, RPUSD4, PVR, IDH3B, METAP2, SAV1, ZFP1, BBS1, TCEAL5, GC, IFT122, CLSTN3, TMED10, ERLEC1, TMEM67, WBP4, PRKCI, LMAN1, MACROH2A2, BANF1, MYL6B, MIER3, GPR180,
APLF, FADS3, EPCAM, ARL6IP1, DMGDH, MTREX, PFDN6, SPATS1, SEC23A, ETV5, KIAA1143, MRPS17, F3, BDH2, CDKN3, DCTN6, POMGNT1, LNPK, HARS1, CCDC7, EIF1AY, RHOBTB3, ECHDC1, BBS5, SERPINI1,
PSMC3, RAVER2, ID1, YME1L1, COIL, GFM2, ACSM3, JADE3, COX6A1, NUP188, AKR1C4, MAST2, DNALI1, IPO5, SLC25A30, NDUFB10, MRPS16, COMMD2, PKIG, CYP2A13, MTCP1, CYP39A1, PPFIBP1, FBXO30, CCT3,
ZNF121, STAP2, MAPK12, DCAF4L1, STRN3, KPNA6, VGLL1, GTF3C1, WDR12, CALR, PGRMC1, TOMM34, GSTA2, ANAPC1, TWSG1, TULP3, PRDX1, KDELR1, BCAS2, H2AZ2, MTMR2, PHF7, ATAD1, DLST, ZFP91,
PDIK1L, CYP2A7, KIT, FOS, RPSA, HIGD1A, COQ7, ARHGAP31, COX4I1, PTGR2, RPS3, CSE1L, MEA1, SRFBP1, SERPINB5, RPS20, RPS15A, AMPD1, ATP5MJ, TPSB2, LARP7, SEPHS1, AADAT, SCAMP5, CLGN,
ACAA2, RHEB, PPP2CB, EIF1AX, AKR1C1, LSM12, SYT11, ACACA, TOGARAM1, NFE2L3, TMEM106C, BCKDHA, GLB1L, GART, MCFD2, SCRN1, MRPL4, ACADM, GTF2IRD2, EXOSC8, LYSMD1, TRMT6, FTSJ3, TMEM14DP, MAP1A,
GALNT2, OPTN, MRPS18B, CHD9, LYRM4, NFIA, TIMM50, MLH1, SCNN1G, ARG2, SREK1IP1, PGAP4, MAPDA, DDB1, ALDH7A1, ELL2, SAA4, UGT2B7, ABL1, ATP6V1G1, MNS1, AKR1C3, GPR37, ERG, GCG,
GNAI1, CIAO2A, ABHD10, FKBP4, PHAF1, THBS3, HSD17B13, AEBP1, ADHFE1, MRPL51, TFPI, TMEM126B, HSPA13, SUMO1, NRAS, NDUFA8, RPLP0P6, STX12, PXMP2, AMY1C, TSLIG3A, NAE1, SGK2, IARS1, GOLGB1,
CD2AP, CXADR, EPB41L3, SLC10A5, SLC35B4, AMY1A, WBP11, SYP, MAGOH, HJV, MRRF, B3GLCT, PLA2R1, LDAF1, FAM234A, RRM1, FAHD1, ARF4, EIF4A1, EIF2B3, EIF4EBP1, AMFR, PTCD3, ACRV1, COPG1,
XPO5, ZNF608, DYNLT3, H4C4, IFTAP, TXN2, NDUFC2, SCARA5, TMEM183A, NME1-NME2, CPNE3, CFH, SLC22A17, ICA1, SLC5A6, SLC25A25, MRPL34, RPS21, KLF9, POLK, QSER1, KIAA1191, TIMM21, UBE2V2, NPHP1,
ITPRID2, VKORC1L1, RPS19BP1, CAVIN1, COA6, MRPS15, MYO9A, SUCLA2, TMEM97, EIF4G1, NDUFA9, ZNF385B, SLITRK4, CCNB1IP1, SLC39A8, GBP2, BPNT2, PHKA1, NDUFB9, DSTN, RND2, PDGFD, BORCS7, FKBP10, FASN,
PRDX3, PSMC5, PHACTR1, FAM81B, KDSR, DDIT4, CYB5D1, BZW2, ATP2A1, ANXA10, USE1, DHODH, LRRCC1, DNAJC8, PLEKHA6, MBTPS2, ATP9A, TSPYL1, UAP1, TARS1, APOO, HMGXB4, CHRNB1, OR7D4, UQCRB,
CFAP68, NDUFAF1, HSPA1A, GRHPR, EMC1, SELENOK, ATP5F1A, ALDH1A1, JUN, CLIP3, VAT1, EXD2, SGF29, MRPL3, OCLN, SGTA, NXT2, SNRPD2, DDX24, DPM1, PLAU, SKA2, OSBPL1A, ARL13B, TMEM53,
ARMCX1, MRPL47, ZDHHC9, UGT2B28, PRKG1, EIF4ENIF1, MTX2, CYBRD1, STOM, IFT38, ZBTB10, TCEA2, TPMT, CRHBP, FKBP14, ZMYM4, PKIA, ELF3, NOP10, LDLR, SLC16A9, TSPAN13, CFTR, CAND1, CA3,
CYFIP1, NME2P1, ABCD3, CCT2, NNT, CHKA, TRMT5, ECI1, H6PD, GZF1, MAK16, HNRNPH2, CHMP5, HPX, ATP5MK, UQCRFS1, COQ8A, DCAKD, CCDC59, CFHR4, CERS6, BBS4, MATN3, DHCR7, SLC3A2,
H4C11, SEC31A, ANKMY2, SAP18, SERPINE2, FAM204A, TMEM98, IDH1, PRPS1, RABEP1, TMEM38B, MIPOL1, HAT1, PDIA4, FXN, SF3A3, MRPL42, NME2, WASL, TMEM144, AFDN, MTCL2, MOCS2, RAB13, MED11,
NIFK, CITED1, HSP90AB1, EIF2A, CTDSPL, RRS1, H4C16, FOLH1, RSL1D1, PEX19, MTCH2, PDGFC, COX6B1, RPS27, DEFB105A, ACADVL, PSMD12, PARP2, MRPL21, PTGES3L-AARSD1, LIN7C, ELP5, RRP15, RWDD1, EXPH5,
ETFB, SOCS6, CYB5R3, HPS5, CORO6, HSFY1, TMED7, FCF1, H1-0, BEX2, HSP90AA1, DPY19L2P2, ACY1, SLC2A4, HNRNPA3, MYO1E, TMEM143, ROMO1, TFDP2, FSCN1, UGDH, HYOU1, FBXO10, MTFR1, TMED7-TICAM2,
CFI, RTL8A, LAPTM4A, RPL36AL, AIDA, ISCA1, HDGFL3, ACSL3, PGA4, YWHAG, FABP6, PSMD3, SSX2IP, ISYNA1, PSMA6, H4C8, HPGD, TPSAB1, KPNA2, MERTK, RUFY3, NADK2, RNLS, QDPR, MON1A,
NDUFS3, DNAJB4, FMO5, MRPL1, MAP3K20, NUP88, PCNT, SQLE, CTTNBP2NL, PSMC1, TCEAL8, PRMT1, RHBDD2, CEP70, UCHL1, MCCC1, FUCA2, SCD, FUNDC1, ARHGEF10, TNS3, UGGT2, CNOT12, TEX2, CAMSAP1,
ZKSCAN1, UTP15, IFT74, PLAA, CDH16, SCMH1, CEBPG, PPP2R1B, ETFRF1, ZHX3, DYNLL1, FHL2, EPDR1, FHL1, GSS, ATP5F1C, DNAJC15, ADGRA3, CYP2C9, MAT1A, SDAD1, PCDH11Y, PTPRD, GMNN, COXFA4,
SMIM8, RUSC2, NDUFV1, EIF3C, STK25, RGS1, TM9SF4, ANGPTL3, PIGR, TPI1, SMYD1, MRPL46, UCHL3, ALDH8A1, FEM1C, MTERF2, TSPYL5, HSPA9, RPS6KA6, EMC7, MRM1, PPP2R1A, F9, USP16, EMCN,
F11, ERAL1, TRIM29, UGT2B10, MLEC, PRM1, RHOBTB1, PCMT1, LRP5, PFKFB1, DDX42, KIF5A, SESN1, MPC1, OSBPL9, ILF2, AGL, ETNK2, PPME1, NME1, TTC7B, NDUFC1, SDHA, PLXNB2, MSRB3,
ERRFI1, JHY, H4C9, LPCAT3, CYC1, STON2, UGT2B11, SUOX, HNF1B, SPATA7, PSMA4, SUPV3L1, NUDT9, PSMG1, SLC43A3, ASB15, PITRM1, DHRS4L2, MDH2, CYB5D2, CLTB, ARHGAP10, USO1, KDM4D, KCTD3,
HSP90AB3P, GSTA1, PSMA2, ELOA, APOC1, CERCAM, FAM162A, LYRM2, P4HB, SNRPG, SCGB2A2, DOCK1, PDCD2L, SMAD9, PPIL1, TXLNB, TMEM14B, PSMC2, BLZF1, DUSP3, LIMA1, FBLN2, FARSB, SLC29A1, SLC44A1,
FZD3, PTPN11, MCCC2, LRPPRC, PLEKHA5, PARD3B, ARHGAP18, PEX13, H2AC4, MIX23, RFX4, PPP1R7, DRG1, PIGU, MRPL50, PRXL2A, NIPSNAP2, HADHB, HMGN3, CUL5, MAT2A, FXR2, TRUB2, MRTO4, FGG,
ACOX2, ABI2, UFSP2, PCP4L1, IDH2, ID3, PLOD2, BEX3, TMEM50B, UBFD1, TP53BP1, KPNA3, PPP2R5D, BAG2, ZFHX3, PRPF8, MPI, SOCS5, S100A1, COPS2, EID1, STIP1, RPL21, MGST2, PBX1,
RIC8B, PLSCR4, HADHA, COX7C, MYF6, TOB2, PSMD4, NMD3, SULT4A1, RALBP1, TLR3, RNF150, MGST1, MARK1, ANKRD50, DMAC1, STK33, ABO, TUBA1B, BCKDHB, TOMM70, CBLN1, ATP5F1D, SEC16B, XYLB,
KIF3B, DYNLL2, DNAL4, GPS1, COX7B, GSTA5, ATP5MC3, TFCP2L1, MRPL24, UBA5, COQ10A, GBF1, NOLC1, EIF2B2, COPS4, FREM1, DPY19L1, AHI1, GSTM5, ST7, CMAS, GPX2, SPTAN1, TOR1AIP2, NET1,
ASNSD1, ITGA2, CD63, GABRA4, DIAPH2, GOLIM4, DCUN1D3, RYK, PGA3, SESTD1, HDDC2, PTPN20, APOF, CIBAR1, OPHN1, GSTA3, IARS2, SPATA17, IPO7, DPY19L2, CMC2, MT1X, NRIP1, CBR1, GUCY1B1,
HFM1, FKBP3, TBC1D8B, NXF3, MMUT, IRGC, THUMPD3, DIXDC1, CRYM, TRAPPC6B, VPS13A, CLIP4, ALG9, HSBP1, HACL1, SRP9, FBN1, PRKRA, DNAJB9, PLK2, MAP3K12, RWDD2B, ZPBP, SERBP1, RSL24D1,
STXBP5L, KGD4, PFKP, NAV1, CCDC47, PEX12, TMEM63C, SCAMP1, MMP7, CANX, KDM4E, DLD, PKP4, PON2, CKAP5, DCTN4, STAC3, CHIC1, BTBD3, CES2, TM7SF2, VWA5A, ENDOD1, MRPS10, MPC2,
KIF3A, FASTKD2, SDHB, DCTN2, PTGER3, TTLL5, STPG1, PSMB6, RUVBL2, BRMS1L, AVPI1, SEC11C, TMEM205, TOMM40L, ARHGAP5, SOAT2, USP14, HMGB3, ECHS1, MRPL18, NFS1, RANBP2, DEFB105B, BRIX1, TCP11L1,
MAD2L2, FAM234B, ALG14, ANKRD46, CACNB2, EMC6, NR2F6, IER3IP1, SLC2A10, PAICS, HOMER2, CETN2, KLHL31, FER, NFYB, CDC42BPA, TCTN2, APOM, ADI1, TIMM13, HSF2, CEP43, FOXA3, SF3B5, AASDHPPT,
LSM3, RIDA, SLIRP, STX8, ZEB1, SNU13, DHRS4, ZDHHC4, COX16, DLAT, PEX5, OBI1, MAGED2, TSACC, DNAI7, PLEKHA3, AIMP1, GNL3, GPR85, H4C13, PDLIM1, COX7A2P2, CEP126, MSRB2, GPHN,
SLC37A4, SCN2A, SPON1, PDZD11, EEA1, BACE1, DNAI1, ATF1, CD99L2, EXTL2, TYW3, TSC22D1, XIRP2, TM9SF1, MRPS35, CACNA2D2, AAAS, NDUFB11, ERI2, ERGIC2, PIGH, HDLBP, POLR1E, VPS26A, ANKRD26,
SLC25A13, RPS24, JRKL, MMAA, CNP, NOB1, NR1H3, GSG1, ZNF112, HUWE1, RPS3A, RPL34, MPPED2, ATP6V1E2, RIOX2, ONECUT2, PBDC1, DYNC1I2, SNRPN, ORC3, BEX1, PSMB7, PSMB5, DMC1, TM4SF1,
LPIN1, MRPS11, TSPYL6, CFAP36, PDE7B, BHLHE40, AKAP9, SPATA6, FADS1, NDUFS2, NARS1, KLF10, SLC33A1, PSMD7, NOL8, PXMP4, MRPL35, ATMIN, SYAP1, RANBP17, SEC63, MID1IP1, HSPH1, RWDD2A, MLLT11,
FOLH1B, SNRNP27, SHLD2, NUDT12, MIF, ABCF1, LIPC, PHYHIPL, SSR3, RPLP0, ZW10, EHD2, CYP1A1, SH3BP4, PHACTR4, TRUB1, MMACHC, COX7A2, EMC4, PNPLA8, CHCHD3, PXDC1, SDHC, PCCA, COPA,
CMSS1, FAM114A2, SERPINI2, ZPR1, EEF1A1P5, RTL8B, XPNPEP3, NDUFB5, PUS7, UGT2B4, AGR2, DDX20, PIGK, AARS1, G6PC3, GPR107, GCLC, NDUFAB1, KANK2, ARHGAP23, EPB41L2, FXR1, EBP, CACNB1, ALG8,
ASCC1, TIMM8B, MRPL41, TMEM14C, PSMD2, ZBTB43, PCDHB12, GGT7, ALMS1, ATG14, GCN1, BCAT1, LMAN2L, EEF1A1, SLC44A3, COPB2, SLC27A2, UBXN10, ATP1B1, JUP, TMEM109, HSD3B1, GLRX, COBLL1, AFF4,
ATL2, PGM5, PCM1, RIOK2, CNRIP1, CCDC169-SOHLH2, SPRED2, NAA35, CCT6A, SBDS, DOCK7, SUCLG1, H4C14, BRD7, ACKR3, AKR7A2, PDZD2, RARS1, AKR7A3, RAD54B, TMEM182, SLC35B1, PGM3, MRPL2, DAW1,
KANK1, RTKN, FGB, ENPP2, DPY19L2P1, GSTM4, PHLDB2, ERG28, PSMC4, ARHGAP32, DDX3Y, MEIS1, EHBP1, HMGCS1, PDE11A, FABP7, DNAJA2, ARHGAP20, PPIG, COX5A, NR4A2, TM9SF3, PCDH11X, PRADC1, PLCXD2,
LSM5, FBXW11, TACO1, ZCCHC13, GTF2IRD2B, UGT2B15, HLTF, PLA2G1B, RHOB, BTF3L4, DNAJC19, PCYT2, GAMT, COPS7A, ATP2A2, ACER2, RTRAF, SPATA20, ACADS, FH, NKIRAS1, RANGRF, GPI, ZCRB1, PIP5K1A,
SLC26A7, COX5B, CNIH1, COG4, PLS1, ATP5MF, MDH1, PTPRF, HNF4G, MOSMO, MMP2, ESD, NUDT21, CERKL, ECH1, MYH10, GTF2H3, HYCC1, TCEAL3, SUPT6H, MYNN, BCS1L, FLNB, LRRC34, NSDHL,
SNX4, COPS6, SRPRB, CSNK2A3, NAP1L3, ROCK2, PPP3R2, MECOM, RPS27L, NABP2, DIRAS2, CLDN2, HLF, ERO1B, APPL1, TTLL7, AIG1, APP, INTS12, STK3, AKR1D1, SIRT2, PRODH, TIE1, UQCR10,
SPRY1, GORASP2, SNX16, TMEM256, H4C1, ODR4, GLT8D1, CCIN, PYGB, HSD17B6, CALCRL, LRRC40, SLC16A1, HSPE1, NUP62CL, KDELR2, UBR4, STXBP6, ENPP4, WDR19, ALDH18A1, SOHLH2, LANCL1, DERL2, COPZ1,
NR4A1, PTPN13, GNPNAT1, GPALPP1, TUBE1, DARS2, HSD17B14, SMYD2, SET, COQ5, GTF3C4, PRND, NRG4, STRIP2, HSPA1B, IPO13, FRS2, ZNF880, ACOT13, WEE1, USP5, ADCY6, NAP1L5, POGLUT3, SNAP91,
DEPTOR, EI24, EIF2S1, MPDU1, DEFB126, PARP1, HOOK1, IVD, BEX4, DPYSL3, NQO1, PDIA6, RND1, BLTP3A, ACOT1, PLD1, CILK1, ZC3H12C, TMEM14EP, APOA1, BAZ2A, PIGT, PHYH, H2AZ1, GPR158,
AIFM1, CNKSR3, NAALADL2, NT5C3B, UTP4, COX6C, POFUT1, HDX, CFAP97, CCT7, NT5DC2, NDUFA6, DPH5, CLTRN, ACP2, SCARB1, TMEM147, PHACTR2, PRKAR2A, LACTB2, PBLD, EGR1, NEK10, TSPAN3, DNAJA3,
SLC12A2, LRRC1, GPATCH4, RECK, ADGRG6, PCDHB11, PSMD1, COA7, UFM1, RTL8C, SYPL1, RPL27, MRPL13, THG1L, IFT57, WDR47, C5, CRCP, DSG2, REXO2, SPTLC3, ABLIM1, TPX2, MYOC, LRCH2,
OGFOD1, UQCRC1, MAGED1, GKAP1, ATE1, ABCG2, SPATS2, TSR1, SHPK, PAK1IP1, GGCX, FAM149B1, SLC39A6, NR1D2, EIF4G3, CIB2, RRBP1, BANF2, SIAE, PSMD11, CRYZ, UGP2, ADRB1, B3GALNT1, DCAF4L2,
TCF4, UQCC2, NDN, GBE1, SERPINH1, FKBP7, PACRGL, HSD17B4, HAX1, MANEA, CPT2, SNX15, PRKAG1, HSD3B2, FBXO40, SELENOS, RPL35A, ADO, SPRYD7, CHRDL1, DCAF1, HINT1, GADD45A, NDUFC2-KCTD14, FAM20B,
PTBP2, ISOC1, APOC3, AHCY, RNF217, CHODL, IFT81, CDC42EP4, ECI2, MRPL58, PDE1C, SRP68, HSP90AA4P, KDM4F, HIBADH, NAA15, NFU1, C1QTNF3, POGLUT2, VEGFA, TMEM106B, RABL3, RBKS, FASTKD1, KLF11,
KIF5B, C1QBP, ZMYND11, RPL36A, ALCAM, DPY19L4, ROPN1, DYNC1LI2, MRPL45, CDK16, YIPF5, LIG3, PLCH1, AMY2A, AP3D1, AMY2B, CD34, ARHGAP21, MRPL39, ABCF2
